Disease: brain ischemia
Species: Rattus norvegicus
Database: Rat Genome Database disease ontology annotations
Description: An ischemia that is characterized by insufficient blood flow to the brain to meet metabolic demand.
Identifier: DOID:2316
Synonyms: brain ischemias; Cerebral Hypoperfusion; cerebral ischemia; Cerebral Ischemias; Ischaemic encephalopathy; ischemic encephalopathies
Parent terms: is a ischemia; is a cerebrovascular disease
Child terms with annotated genes: transient cerebral ischemia (253); brain infarction (321); Brain Hypoxia-Ischemia (106); Chronic Cerebral Hypoperfusion (18)
Further genes annotated only to more specific terms: 444
Evidence codes: IDA direct assay; IEP expression pattern; IMP mutant phenotype; ISO sequence orthology

Genes annotated directly (203):
- Abcb1b: IEP PMID:15049514
- Ace: ISO from CTD PMID:15534175
- Adamts1: IEP PMID:17073862
- Add3: ISO from CTD PMID:17901229
- Adk: ISO PMID:17457365; ISO PMID:21427729
- Ager: IEP PMID:12618340
- Aif1: IEP PMID:18301954
- Akap1 (A-kinase anchoring protein 1): IEP PMID:18323779
- Akap12: IEP PMID:21334414
- Akt1 (AKT serine/threonine kinase 1): IEP PMID:21596097
- Alb: ISO from CTD PMID:16809570
- Alox15: IEP PMID:20167207
- Alox5: IMP PMID:20204486
- Angpt1: ISO PMID:17637706
- Angpt2: IDA PMID:17494864
- Anxa1 (annexin A1): IMP PMID:1830327 | treatment, ISO PMID:1830327
- Apaf1: IEP PMID:17640469
- Apex1: IEP PMID:9030714
- Aqp3: IEP PMID:19616516
- Aqp4: IEP PMID:19616516
- Aqp5: IEP PMID:19616516
- Aqp8: IEP PMID:19616516
- Asic1: ISO from CTD PMID:21307247
- Atp1a2: ISO from ClinVar PMID:25741868
- Bad: IEP PMID:18078455; IEP PMID:22843461
- Bbc3: ISO from CTD PMID:19095966
- Bcl2: treatment, IDA PMID:15585409
- Bcl2l1: IEP PMID:17706879; IEP PMID:22843461
- Bdnf: ISO from CTD PMID:19922383
- Becn1: IEP PMID:17936001; IMP PMID:19574998
- Bmp6: IEP PMID:11245809
- Btg2: IEP PMID:7684483
- C3: IEP PMID:14561876
- Casp12: IEP PMID:12598725
- Casp3: ISO from CTD PMID:11756504
- Casp6: IEP PMID:11311984
- Casp9: ISO from CTD PMID:11756504
- Cast: IDA PMID:16467455
- Cat: IDA PMID:21213399; ISO from CTD PMID:17564305
- Cav1 (caveolin 1): IEP PMID:16417587
- Ccl11 (C-C motif chemokine ligand 11): ISO from CTD PMID:15829914
- Ccl12: ISO from CTD PMID:15829914
- Ccl2: IEP PMID:19260320; ISO from CTD PMID:15829914
- Ccl20 (C-C motif chemokine ligand 20): IEP PMID:9916893
- Ccl3: ISO from CTD PMID:15829914
- Ccl4: ISO from CTD PMID:15829914
- Ccl9: ISO from CTD PMID:15829914
- Ccr4: ISO from CTD PMID:15829914
- Ccr5: IEP PMID:9670989
- Cd36: ISO PMID:20360550
- Cdk5: IMP PMID:14502288
- Cebpb (CCAAT/enhancer binding protein beta): ISO from CTD PMID:17394460
- Chrm1: ISO from CTD PMID:18501976
- Cited2: IEP PMID:16434029
- Clu: IEP PMID:12782389
- Col4a1: ISO from ClinVar PMID:17078022
- Cp: IEP PMID:18273071
- Creb1: treatment, IEP PMID:23644141
- Crh: IEP PMID:8541482
- Csf2rb: IEP PMID:7643220
- Csf3 (colony stimulating factor 3): ISO PMID:18832793
- Cspg4: IEP PMID:21864831
- Cst3: ISO PMID:18261165
- Ctsb: IEP PMID:18404379
- Ctsc: IEP PMID:12843783
- Ctsl: IEP PMID:18404379
- Cxcl10: IEP PMID:17549754; ISO from CTD PMID:15829914
- Cxcl12: IEP PMID:18206136
- Cycs: ISO from CTD PMID:11756504
- Dbh: IEP PMID:18356740
- Ddit3 (DNA-damage inducible transcript 3): IEP PMID:15921666
- Diablo: ISO from CTD PMID:11756504
- Dpysl2: IEP PMID:19524114
- Drd2: IEP PMID:11474153
- Dusp6 (dual specificity phosphatase 6): IEP PMID:10908038
- Dynll1: ISO from CTD PMID:9522364
- Edn1: IEP PMID:8113329
- Egr1: ISO from CTD PMID:17394460
- Endog: IEP PMID:18568342
- Epor: IEP PMID:14732457
- Esr2: IEP PMID:10414967
- F2: ISO from CTD PMID:14753426
- F2r: IEP PMID:14705148
- F5: ISO from CTD PMID:15534175
- Fas: IEP PMID:16796407
- Faslg (Fas ligand): IEP PMID:18410517
- Fga (fibrinogen alpha chain): treatment, IDA PMID:22737923
- Fgf1: IDA PMID:19497570; ISO PMID:16635575
- Gal (galanin and GMAP prepropeptide): IEP PMID:16458372
- Gc: IEP PMID:11239198
- Gfra1: IEP PMID:10407114
- Gja1: IEP PMID:21718970
- Glud1: IEP PMID:7808037
- Gp1ba: exacerbates, ISO PMID:24644058
- Gpx1: ISO from CTD PMID:12531513
- Gpx3: ISO PMID:30025402
- Grin3a (glutamate ionotropic receptor NMDA type subunit 3A): IEP PMID:23883441
- Hif1a: IEP PMID:17101276; ISO PMID:17554006; ISO from CTD PMID:19429140 | treatment, IDA PMID:18369388
- Hmox1 (heme oxygenase 1): IEP PMID:16464361; IMP PMID:21276833
- Hspa8: IEP PMID:16805800
- Hspa9: IEP PMID:7629893
- Icam1: ISO from CTD PMID:17394460
- Igf1: IDA PMID:16882007; ISO PMID:19332057
- Il10rb: ISO from CTD PMID:15829914
- Il12rb1: ISO from CTD PMID:15829914
- Il17a: IEP PMID:16305645; ISO from CTD PMID:15829914; ISO PMID:16305645
- Il17ra: ISO from CTD PMID:15829914
- Il18: IEP PMID:11807395; ISO from CTD PMID:15829914
- Il1a (interleukin 1 alpha): ISO from CTD PMID:15829914
- Il1b: ISO from CTD PMID:15737438
- Il1rn: ISO from CTD PMID:9236716
- Il6: ISO from CTD PMID:15829914
- Il6st: IEP PMID:15469886
- Irak1: IEP PMID:21925238
- Irak4: IEP PMID:21925238
- Itgam: IEP PMID:19019197
- Jun (Jun proto-oncogene, AP-1 transcription factor subunit): ISO from CTD PMID:17901229
- Kcnk10 (potassium two pore domain channel subfamily K member 10): IEP PMID:15652517
- Kcnk2: IEP PMID:14741413
- Kdr: IMP PMID:18951929
- Kif21b (kinesin family member 21B): ISO from ClinVar PMID:25741868
- Lgals3 (galectin 3): IEP PMID:10931529
- Lif (LIF, interleukin 6 family cytokine): IEP PMID:20221422
- Lonp1: IDA PMID:12082077
- Map2: IEP PMID:21948028
- Map2k1: ISO PMID:10536014; ISO from CTD PMID:17901229
- Map3k7 (mitogen activated protein kinase kinase kinase 7): treatment, ISO PMID:21475303
- Mapk1: ISO PMID:15669185; ISO from CTD PMID:17901229
- Mapk3: ISO from CTD PMID:17901229
- Mapk8: IDA PMID:15797868
- Mapt: IDA PMID:15353210
- Mdh2: IDA PMID:6282622
- Mdk: ISO PMID:12127679
- Mir223: treatment, IMP PMID:31791013
- Mmp13: IDA PMID:16112096
- Mmp14: IEP PMID:15963646
- Mmp2: IEP PMID:15963646
- Mmp9: IDA PMID:16846501; ISO from CTD PMID:15060315
- Mpo: ISO from CTD PMID:19417757
- Msi1: IEP PMID:12205668
- Mthfr: ISO from CTD PMID:15534175
- Naip6 (NLR family, apoptosis inhibitory protein 6): IEP PMID:9288726
- Nes: IEP PMID:17697621
- Nfkb1: ISO from CTD PMID:18628779
- Nfkbia: ISO from CTD PMID:18628779
- Nos1: IEP PMID:21718970; IMP PMID:17451676
- Nos2: ISO from CTD PMID:17394460
- Nos3: IDA PMID:21212863; IMP PMID:17600658
- Nox4: ISO PMID:15802177
- Nptxr: IEP PMID:12242102
- Nr3c1 (nuclear receptor subfamily 3, group C, member 1): IEP PMID:17344647
- Oaz1: IEP PMID:19531214
- Oprm1: IEP PMID:16176345
- Pak1: IEP PMID:17997827
- Parp1: ISO from CTD PMID:17640816
- Pcna: IEP PMID:12099899
- Pgf (placental growth factor): ISO PMID:16901914
- Pla2g4a: IEP PMID:15306117
- Plat: ISO from CTD PMID:10572812
- Plau: ISO from CTD PMID:10472989
- Ppbp: ISO PMID:26307429
- Ppid: ISO PMID:16103352
- Ppp1r15a: IEP PMID:15713259
- Prkaca: IEP PMID:12150772
- Prkacb: IEP PMID:12150772
- Prkca: IEP PMID:18032736
- Prkcd: IMP PMID:17350602
- Proz: ISO PMID:14671240
- Ptgis: IDA PMID:16094316
- Ptgs1: ISO PMID:10867793; ISO PMID:11740205
- Ptgs2: IDA PMID:12535784; IEP PMID:21718970; ISO PMID:11158633; 1 more
- Ptk2b: IDA PMID:10964954
- Rb1: ISO from CTD PMID:17901229
- Rela: ISO from CTD PMID:18628779
- Ret: IEP PMID:10407114
- S100b: IEP PMID:21695352
- Scn5a: IEP PMID:19471098
- Sele: ISO from CTD PMID:17394460; ISO PMID:19107136
- Serpine1: treatment, IDA PMID:27108052
- Slc11a2: IEP PMID:21325818
- Slc29a1: IMP PMID:15829178
- Slc6a1: IMP PMID:15084665
- Slc8a1: IEP PMID:12377375; IEP PMID:17662498; IMP PMID:22036625
- Slc8a2: IEP PMID:16107787
- Slc8a3: IEP PMID:16107787
- Sod1: ISO from CTD PMID:11756504
- Sod2: ISO PMID:10212301; ISO from CTD PMID:15060315
- Sod3: ISO PMID:10833313
- Sos1: IDA PMID:26442853
- Src: IDA PMID:15854740
- Stat3: ISO from CTD PMID:17901229
- Tek: IEP PMID:11919509
- Tgfb1: IEP PMID:14997937
- Th: IEP PMID:18356740
- Tjp1: IEP PMID:19712057
- Tnf: ISO from CTD PMID:15756928
- Tnfrsf1a: IDA PMID:16442237; ISO from CTD PMID:15829914
- Tnfrsf1b: ISO from CTD PMID:15829914
- Tp53: ISO from CTD PMID:19095966
- Ttr: IEP PMID:15469881
- Ucp2: ISO from CTD PMID:17052689
- Vip: IDA PMID:18158987
- Ywhab: IEP PMID:15902199

Shown not to apply (3):
- Plat : no association, ISO PMID:16179568
- Nppa (natriuretic peptide A): no association, ISO PMID:11706124
- Tlr4 (toll-like receptor 4)
